Organism: Caenorhabditis elegans
Source: Gene Ontology annotations
Aspect: biological process
Evidence codes: IBA biological aspect of ancestor; IDA direct assay; IEA electronic annotation; NAS non-traceable author statement

Genes annotated directly (8):
- cdc-73 (Cell division cycle protein 73): involved in, NAS PMID:24721716; IEA
- ctr-9 (RNA polymerase-associated protein CTR9): involved in, NAS PMID:24721716; IBA
- eaf-1 (Ell-associated factor Eaf): involved in, IEA; IBA
- leo-1 (RNA polymerase-associated protein LEO1): involved in, NAS PMID:24721716; IEA; IBA
- pafo-1 (RNA polymerase II-associated factor 1 homolog): involved in, NAS PMID:24721716; IEA
- rtfo-1 (RNA polymerase-associated protein RTF1 homolog): involved in, NAS PMID:24721716
- T24H10.1: involved in, IEA; IBA
- tceb-3: involved in, IDA PMID:8896449; IEA

Genes annotated directly: involved in, IBA (6):
- C27F2.10 (PCI domain-containing protein 2 homolog)
- cdk-9 (putative cyclin-dependent kinase 9)
- elof-1
- emb-5 (Suppressor of Ty 6 homolog)
- spt-4
- spt-5

Genes annotated directly: involved in, IEA (4):
T01C3.2 elb-1 ell-1 gtf-2F2

Complexes and other annotated entities (1):
- PAF1 complex: involved in, NAS PMID:24721716

Further genes annotated to more specific terms (3):
- rpb-9 (DNA-directed RNA polymerase II subunit rpb-9)
- spt-16 (FACT complex subunit spt-16)
- sig-7 (Peptidyl-prolyl cis-trans isomerase sig-7)

GO term: transcription elongation by RNA polymerase II
The extension of an RNA molecule after transcription pausing and promoter clearance at an RNA polymerase II promoter by the addition of ribonucleotides catalyzed by RNA polymerase II.
Identifier: GO:0006368
Synonyms: RNA elongation from Pol II promoter; transcription elongation by RNA polymerase II promoter; transcription elongation from RNA polymerase II promoter
Parent terms: is a DNA-templated transcription elongation; part of transcription by RNA polymerase II
Child terms with annotated genes: maintenance of transcriptional fidelity during transcription elongation by RNA polymerase II (1); transcription elongation-coupled chromatin remodeling (4)
